# masculinized

Organism: Caenorhabditis elegans
Source: WormBase phenotype annotations

Animals that are not ordinarily male, exhibit male-specific attributes. In C. elegans, XX animals exhibit male-specific attributes.

Genes whose perturbation gives this phenotype (12):
- sdc-1 (C2H2-type domain-containing protein;Zinc finger protein sdc-1): (allele) WB:WBVar00089532; (allele) WB:WBVar00275310
- rpn-10 (26S proteasome non-ATPase regulatory subunit 4): (RNAi) WBPaper00028730
- tra-2 (Sex-determining transformer protein 2): (allele) WBPaper00053589; (allele) WB:WBVar00144490; (allele) WB:WBVar00145306
- xol-1 (XO lethal protein 1): (allele) WBPaper00053589
- sel-10 (F-box/WD repeat-containing protein sel-10): (allele) WBPaper00032114
- dpy-21 (Lysine-specific demethylase 9): (RNAi) WBPaper00006355
- sdc-2 (Sex determination and dosage compensation protein sdc-2): (allele) WBPaper00001171
- her-1 (Protein her-1): (allele) WB:WBVar00089681; (allele) WB:WBVar00275323
- C25D7.19: (allele) WB:WBVar00275302; (allele) WB:WBVar00278509
- sdc-3 (Zinc finger protein sdc-3): (allele) WB:WBVar00275302; (allele) WB:WBVar00275325; (allele) WB:WBVar00278509
- sex-1 (Steroid hormone receptor family member cnr14): (allele) WBPaper00003262
- ufd-2 (Ubiquitin conjugation factor E4 ufd-2): (RNAi) WBPaper00028730

Further genes annotated to more specific terms (61):
- acs-4 (long-chain-fatty-acid--CoA ligase)
- atx-2 (Ataxin-2 homolog;Sm domain-containing protein)
- bud-31 (Protein BUD31 homolog)
- cacn-1 (Splicing factor Cactin)
- cap-2 (F-actin-capping protein subunit beta)
- cpb-3 (Cytoplasmic polyadenylation element-binding protein 3)
- cus-2 (17S U2 SnRNP complex component HTATSF1)
- cyn-4 (Peptidyl-prolyl cis-trans isomerase 4)
- D2045.5 (non-specific serine/threonine protein kinase)
- ddx-15 (Pre-mRNA-splicing factor ATP-dependent RNA helicase ddx-15;RNA helicase)
- dss-1 (putative 26S proteasome complex subunit dss-1)
- egl-50
- ego-1 (RNA-directed RNA polymerase)
- F21H12.11
- F37C12.14 (Ovule protein)
- fbf-1 (Fem-3 mRNA-binding factor 1)
- fbf-2 (Fem-3 mRNA-binding factor 2)
- fem-3 (Sex-determination protein fem-3)
- gld-1 (Female germline-specific tumor suppressor gld-1)
- gld-3 (Defective in germ line development protein 3)
- H12I13.7
- H20J04.6 (Transmembrane protein 222)
- ife-3 (Eukaryotic translation initiation factor 4E-3)
- ima-3 (Importin subunit alpha-3)
- K09E4.1 (Protein kinase domain-containing protein)
- let-544
- lst-1 (Lateral signaling target 1 protein)
- mag-1 (Protein mago nashi homolog)
- mdf-1 (uncharacterized protein)
- mdf-2 (HORMA domain-containing protein;Mitotic spindle assembly checkpoint protein MAD2A)
- mog-1 (putative pre-mRNA-splicing factor ATP-dependent RNA helicase mog-1)
- mog-2 (putative U2 small nuclear ribonucleoprotein A')
- mog-3 (Pre-mRNA-splicing factor CWC25 homolog)
- mog-4 (putative pre-mRNA-splicing factor ATP-dependent RNA helicase mog-4)
- mog-5 (putative pre-mRNA-splicing factor ATP-dependent RNA helicase mog-5)
- mog-7 (GCF C-terminal domain-containing protein)
- mtr-4 (mRNA transport homolog 4)
- nasp-1 (Protein NASP homolog 1)
- nasp-2 (Tetratricopeptide SHNi-TPR domain-containing protein)
- ncbp-2 (Nuclear cap-binding protein subunit 2)
- nos-2 (Nanos-type domain-containing protein)
- nos-3 (Nanos-type domain-containing protein)
- pas-5 (Proteasome subunit alpha type-5)
- pgl-1 (Guanyl-specific ribonuclease pgl-1)
- prp-17 (Pre-mRNA-processing factor 17)
- puf-8 (PUM-HD domain-containing protein)
- rab-18 (Ras-related protein Rab-18)
- rnp-4 (RNA-binding protein rnp-4)
- rnp-6 (Poly(U)-binding-splicing factor rnp-6)
- rnp-8 (RRM domain-containing protein)
- rsr-2 (SRRM2 protein homolog rsr-2)
- sap-49 (Splicing factor 3B subunit 4)
- sart-3 (Spliceosome associated factor 3, U4/U6 recycling protein)
- sor-1 (Sop-2-related protein 1)
- tra-1 (Sex-determining transformer protein 1)
- tra-3 (Calpain-5)
- tra-4 (Zinc finger protein tra-4)
- trd-1 (Tetratricopeptide repeat-containing protein trd-1)
- uaf-1 (Splicing factor U2AF 65 kDa subunit)
- Y65B4A.8 (Cytidyltransferase-like domain-containing protein)
- yju-2 (Splicing factor YJU2)

Identifier: WBPhenotype:0001572
Parent terms: is a hermaphrodite sexual development variant
Child terms with annotated genes: masculinization of germline (53); transformer (14); spermatogenesis to oogenesis switch defective (12)
